Organism: Homo sapiens
Source: Enrichr library BioPlex 2017
Set type: proteins that physically interact with the named protein or belong to its complex
Resource: http://bioplex.hms.harvard.edu/

Genes (15):
ABLIM1, AIFM3, ANGPTL4, ANGPTL7, BAG4, CIMAP1D, DEFB1, FBXO17, GPRC5C, MARCKSL1, MEAK7, MGST3, NCS1, RFTN2, TGFB1

Gene set: NMT1
